Organism: Homo sapiens
Source: Harmonizome dataset DisGeNET Gene-Disease Associations
Set type: disease
Association: gene-disease associations curated from genetic association studies
Measurement: genetic association by data aggregation from genome-wide association and other genetic association studies

Genes (11):
- PON1 (paraoxonase 1)
- SERPINA5 (serpin family A member 5)
- EDN1 (endothelin 1)
- ACE (angiotensin I converting enzyme)
- RNGTT (RNA guanylyltransferase and 5'-phosphatase)
- MTHFR (methylenetetrahydrofolate reductase)
- VEGFA (vascular endothelial growth factor A)
- CCL11 (C-C motif chemokine ligand 11)
- PON2 (paraoxonase 2)
- CAD (carbamoyl-phosphate synthetase 2, aspartate transcarbamylase, and dihydroorotase)
- IL6 (interleukin 6)

Gene list: Three Vessel Coronary Disease
Link: https://www.disgenet.org/browser/0/1/0/C3272265
